# regulation of corticotropin secretion

Organism: Mus musculus
Source: Gene Ontology annotations
Aspect: biological process
Evidence codes: IEA electronic annotation; ISO sequence orthology; ISS sequence or structural similarity

Any process that modulates the frequency, rate or extent of the regulated release of corticotropic hormone from a cell.

Genes annotated directly (1):
- Crhbp (corticotropin releasing hormone binding protein): involved in, ISS; IEA; ISO

Further genes annotated to more specific terms (10):
- Apln (apelin)
- Crh (corticotropin releasing hormone)
- Crhr1 (corticotropin releasing hormone receptor 1)
- Crhr2 (corticotropin releasing hormone receptor 2)
- Ecrg4 (ECRG4 augurin precursor)
- Ghrl (ghrelin)
- Lif (leukemia inhibitory factor)
- Pex5l (peroxisomal biogenesis factor 5-like)
- Rab8b (RAB8B, member RAS oncogene family)
- Ucn (urocortin)

Identifier: GO:0051459
Synonyms: regulation of ACTH secretion; regulation of adrenocorticotropic hormone secretion; regulation of adrenocorticotropin secretion; regulation of adrenotropin hormone secretion; regulation of adrenotropin secretion; regulation of corticotropic hormone secretion
Parent terms: is a regulation of endocrine process; is a regulation of peptide hormone secretion
Regulates: regulates corticotropin secretion
Child terms with annotated genes: negative regulation of corticotropin secretion (1); positive regulation of corticotropin secretion (10)
